# ubiquitin protein ligase binding

Organism: Homo sapiens
Source: Harmonizome dataset GO Molecular Function Annotations 2025
Set type: molecular function
Association: gene-molecular function associations from curated gene annotations
Measurement: association by literature curation

Interacting selectively and non-covalently with a ubiquitin protein ligase enzyme, any of the E3 proteins. (Gene Ontology, GO_0031625)

Genes (269):
PROC, RPS27A, MAP1LC3B, YWHAZ, HIF1A, BAG4, NPLOC4, UBXN7, HLTF, IKBKE, CLU, FZD8, GLMN, LTBR, UBE2J2, TNS1-AS1, CCDC50, SKI, WFS1, CUL2, TRIM28, CUL4B, FAF2, SMAD3, UBE2K,
DAXX, RIGI, SMAD7, SUMO1, RNF40, TXNIP, AICDA, RNF8, PYHIN1, CXCR4, ISG15, USP13, MOAP1, FAU, PRKAR2A, ATXN3, DNAJB2, ACVR1B, HM13, POLR1B, PRKACB, MC1R, MAP1LC3A, MFN2, UBC,
NLK, WASHC1, TUBB, AUP1, TUBA1B, LAPTM4B, RIPK1, RPL5, HAPSTR1, RELA, NFKBIA, PER1, ABI2, PACRG, SLC67A1, LIMK1, CALR, BAG5, PINK1, AXIN2, SLF2, MFHAS1, TRAF4, PRKN, UBE2N,
GABARAP, TSG101, FZD5, LAPTM5, CHEK2, PA2G4, TRAF5, FBXO7, SNX9, TPI1, CUL1, SLC25A5, CASC3, DTX1, ARRDC1, SPOPL, DERL1, IKBKG, RALA, FZD6, NKD2, CUL3, PRKCA, TRIB3, HERC2,
SPART, SPOP, ELOB, APBB1, RRAGA, NEK6, RNF20, STUB1, AXIN1, SMAD6, SMC6, FOXO1, POLR2A, TRIB2, CDPF1, SYT12, UBE2G1, EGFR, LOC102724560, MAP1LC3C, CD40, MAP1LC3B2, DET1, ARRB2, PRKAR2B,
NAE1, JUN, ANKRA2, HDAC6, UBE2B, CUL4A, VCL, EIF4E2, TRIM37, VCP, FZD4, SHPRH, UQCRC1, BCL2, BECN1, TRAF1, LRPPRC, FANCL, PSMA3, TGFBR1, UBE2L3, TANK, HSPBP1, TRIOBP, GABARAPL2,
BCL10, DBT, PPARGC1A, GABARAPL1, NFE2L2, RAD18, CASP8, RFFL, MPG, BLZF1, UBE2W, FATE1, YOD1, NDUFS2, HSP90AB1, SCAMP3, WRAP53, JKAMP, ABCB1, HSPA1A, CDKN1B, JAK1, RB1, FHIT, PIAS4,
TNFRSF1B, PRKAR1A, UCHL1, UBOX5, SMAD1, RALB, CKB, XBP1, DNM1L, RPL23, SQSTM1, MDM2, PML, MAGEC2, CCT2, DAZAP2, TRAF3, GGN, PATZ1, HSPA8, TRIB1, BRCA1, YWHAE, ATP6V0C, TNFRSF14,
GSK3B, HSP90AA1, SMG5, PCBP2, EGR2, SLF1, ARRB1, USP2, KCNH2, SMAD5, TNK2, UBE2T, RTN4, FAF1, RNF34, GNPDA1, CAMLG, RHOBTB3, GPR37, RNF31, KDM4A, ACTG1, HSPD1, PSMD1, BAG1,
HSPA1L, ZNF675, XRCC5, HSPA1B, ASB4, SCN5A, ARIH1, AMBRA1, DNAJA1, OTUB1, SUMO2, NGFR, DIO2, RNF186, UBA52, FBXW7, RPL11, UBE2A, HSPA9, SNCAIP, PTPN22, HSPA5, PRR5L, SMAD2, CUL5,
PRDX5, UBXN1, MAGEA2, NEDD8, RBX1, CASP10, CTNNB1, UBE2J1, UBB, TP53, POU5F1, BAG6, USP25, MC4R, MUL1, TCP1, ERLIN2, TMBIM6, ERBB3

Link: http://amigo.geneontology.org/amigo/term/GO:0031625
